hormone biosynthetic process
Macaca mulatta, Gene Ontology annotations

The chemical reactions and pathways resulting in the formation of any hormone, naturally occurring substances secreted by specialized cells that affects the metabolism or behavior of other cells possessing functional receptors for the hormone.

Identifier: GO:0042446
Synonyms: hormone anabolism; hormone biosynthesis; hormone formation; hormone synthesis
Parent terms: is a biosynthetic process; is a hormone metabolic process
Child terms with annotated genes: C21-steroid hormone biosynthetic process (7); androgen biosynthetic process (9); estrogen biosynthetic process (9); mineralocorticoid biosynthetic process (4); melatonin biosynthetic process (2)
Aspect: biological process
Evidence codes: IBA biological aspect of ancestor; IEA electronic annotation; ISS sequence or structural similarity

Genes annotated directly (2):
- CYP21A2 (cytochrome P450 family 21 subfamily A member 2): involved in, IBA
- CYP17A1 (cytochrome P450 family 17 subfamily A member 1): involved in, IEA; IBA; ISS

Genes annotated directly: involved in, IEA (7):
CHST8, FDX1, PCSK1, PDX1, PRKCD, PRKCE, STAR

Further genes annotated to more specific terms (22):
AANAT, ASMT, CACNA1H, CYP11A1, CYP11B1, CYP11B2, CYP19A1, HSD17B1, HSD17B12, HSD17B2, HSD17B3, HSD17B6, HSD17B7, HSD17B8, HSD3B1, HSD3B2, LOC720399, MED1, RDH8, SRD5A1, SRD5A2, TSPO
